Organism: Homo sapiens
Source: ChEA3 tissue library, pancreas
Content: genes co-expressed with the factor in samples of this tissue

Co-expressed genes (300):
VRK2 KLRF1 EPB41L2 NFATC1 RFLNB STK4 TBC1D31 KLHL14 RHOH RBL1 MCTP1 GPIHBP1 NR5A1 CCZ1B ZBTB35 NRN1 SWAP70 CR1L RASSF3 ZCCHC7 SYCP2L RP13-512J5.1 RP11-686D22.7 MATK BCL2A1
ARL13B MOB1A GAB3 HCST SLFN12 AC013264.1 NFATC2 LHX6 ALKBH8 QKI NAP1L1 SLF1 HBQ1 SCLT1 GAPT CRLF3 S1PR5 NEIL3 DNA2 FNBP1 HORMAD1 CBL FPR1 CFAP58 SKA3
ICAM3 CYP4F22 RP11-849F2.7 PHOSPHO1 RP11-206L10.8 IKZF1 PLEK APBB1IP MEF2C NINJ2 CD247 FAM78A RNY4P13 STK17B STK10 GZMB NAP1L4 RP11-145E5.5 C17orf67 FYB1 KLRB1 MPP1 C19orf38 CX3CR1 TBX21
CD48 ANP32B PIK3CG STX11 SH2D1A NIN SEPTIN7 PTPN22 TRGC2 CLIC2 GIMAP7 PIP4K2A NKG7 ZNF75A CD28 TPM3 CAPN11 GVINP1 TIPE2 ANO2 TMEM71 CD160 CST7 UBAP2 RAD21L1
LCP2 CYTIP EVI2B TXK GPATCH1 BIN2 UBE2Q2 IL2RB PRKCB FLI1 RP11-277P12.6 CLEC3B IRAG2 DOCK2 GZMA TYROBP ARRB2 ARHGEF6 SMCHD1 CALHM6 PKD1L3 BTK AL078584.1 ANKRD44 CLEC2B
E2F2 CEP19 TAGAP TRGC1 AIF1 ARHGAP25 SASH3 STYX CD244 KLRC4-KLRK1 RP11-1223D19.1 FGR RASSF2 POLR3G GIMAP4 CD52 RP11-474G23.1 SLAMF6 DUX4L9 MRPS31P4 MEOX2 STRN PABIR2 STAP1 RCSD1
RBM38 TRAT1 GIPC3 SP140 FASLG MNDA SNX20 BANK1 SKAP1 FLACC1 PYHIN1 TFEC FGFBP2 MYBL1 PVRIG SOWAHD ADGRE1 PRF1 WAS TEX15 ARHGAP15 UXS1 IPCEF1 PLAAT1 WIPF1
H4C13 CEACAM21 LLNLR-304A6.2 RAD18 ARL4A PPP1R16B PIK3CD NCF1B GPR174 DTHD1 TRAF3IP3 NFATC3 TAF4B SEPTIN6 PRDM10 CHRAC1 H3C11 TNFSF8 GIMAP6 RAB8A SAXO6 MSX2P1 NFE2 IL18RAP RBP7
BCL2L2-PABPN1 UBASH3A BTLA TRGV8 IL16 LY86 SPIC KIF25 MYL4 GNLY PLEKHA8P1 JAML GIMAP1 NCF1 DOK2 PTPRCAP DOCK8 PIM2 EVI2A S100A12 ERG ZNF367 RP1-302G2.5 CDYL GPR146
H2BC7 ERBIN CASP1 TRIM58 RASA3 PROK2 CD180 CRYAA GIMAP5 TASL BCL11B MBNL3 HNRNPA3P6 FOXP3 IRF4 CCL14 TRAC C1orf162 LYN LYST MIER1 CEP70 IRF8 XXBAC-BCX360G3.2 XXBAC-BPG554J19.2
MORC3 FAM107A CD2 TRBV4-1 EPB41 FCRL6 LYL1 BMP6 GBX2 KIF15 NKAIN3 VPREB3 RP11-55J15.2 GZMH GYPA H1-3 HCLS1 CLEC12A KRTAP4-16 CXCR1 HCK PDE6G OR2W3 SNX18P13 COTL1
ARHGAP9 APOBEC3D SLFN14 RP11-582E3.4 ARHGDIB GIMAP8 IRAK3 MYO1G PREX2 CD5L RP13-685P2.7 HBA2 RIPOR2 NCR1 SLA POLE2 RNF168 ESX1 PIK3R5 BCL2 ZNF831 BARD1 SNX3 FCHSD2 RP11-313P13.4

Transcription factor: EOMES (eomesodermin)
